# otolith development

Organism: Danio rerio
Source: Gene Ontology annotations
Aspect: biological process
Evidence codes: IGI genetic interaction; IMP mutant phenotype

The process whose specific outcome is the progression of the otolith over time, from its formation to the mature structure.

Genes annotated directly (24):
- b4galt5 (beta-1,4-galactosyltransferase 5): acts upstream of or within, IMP PMID:16672343
- s1pr2 (sphingosine-1-phosphate receptor 2): acts upstream of or within, IMP PMID:24176858
- vangl2 (VANGL planar cell polarity protein 2): acts upstream of or within, IGI with ZFIN:ZDB-GENO-070305-2, ZFIN:ZDB-MRPHLNO-080918-2 PMID:20643117; IMP PMID:20643117
- otog (otogelin): acts upstream of or within, IMP PMID:20815905
- cldn7b (claudin 7b): acts upstream of or within, IMP PMID:28834538
- fgf3 (fibroblast growth factor 3): acts upstream of or within, IGI with ZFIN:ZDB-GENO-070430-5, ZFIN:ZDB-GENO-070523-1 PMID:17522161
- hmx3a (H6 family homeobox 3a): acts upstream of or within, IMP PMID:33077489
- hnf1ba (HNF1 homeobox Ba): acts upstream of or within, IGI with ZFIN:ZDB-GENO-070430-5, ZFIN:ZDB-GENO-070523-1 PMID:17522161
- cdh11 (cadherin 11, type 2, OB-cadherin (osteoblast)): acts upstream of or within, IMP PMID:19582870
- rhoab (ras homolog gene family, member Ab): acts upstream of or within, IMP PMID:16019189
- tecta (tectorin alpha): acts upstream of or within, IMP PMID:9007244
- tectb (tectorin beta): acts upstream of or within, IMP PMID:21829695
- myo6a (myosin VIa): acts upstream of or within, IMP PMID:35328790
- rgs18 (regulator of G protein signaling 18): acts upstream of or within, IMP PMID:22308195
- otomp (otolith matrix protein): acts upstream of or within, IMP PMID:15905077; IGI with ZFIN:ZDB-MRPHLNO-050707-1, ZFIN:ZDB-MRPHLNO-080320-2 PMID:18000829
- ttc8 (tetratricopeptide repeat domain 8): acts upstream of or within, IGI with ZFIN:ZDB-GENO-070305-2, ZFIN:ZDB-MRPHLNO-080918-2 PMID:20643117; IMP PMID:20643117
- slc44a4 (solute carrier family 44 member 4): acts upstream of or within, IMP PMID:28013291
- wnt5b (wingless-type MMTV integration site family, member 5b): acts upstream of or within, IMP PMID:22308195
- dlx3b (distal-less homeobox 3b): acts upstream of or within, IMP PMID:30186115
- atp2b1a (ATPase plasma membrane Ca2+ transporting 1a): acts upstream of or within, IMP PMID:19218514
- chd7 (chromodomain helicase DNA binding protein 7): acts upstream of or within, IMP PMID:25472840; IMP PMID:36717082
- pcsk7 (proprotein convertase subtilisin/kexin type 7): acts upstream of or within, IMP PMID:24178295
- arhgef11 (Rho guanine nucleotide exchange factor 11): acts upstream of or within, IMP PMID:17267448
- otol1a (otolin 1a): acts upstream of or within, IMP PMID:15905077

Further genes annotated to more specific terms (29):
- dcdc2b (doublecortin domain containing 2B)
- lrp5 (low density lipoprotein receptor-related protein 5)
- lmx1bb (LIM homeobox transcription factor 1, beta b)
- ttc4 (tetratricopeptide repeat domain 4)
- stm (starmaker)
- drc4 (dynein regulatory complex subunit 4)
- jag1b (jagged canonical Notch ligand 1b)
- smo (smoothened, frizzled class receptor)
- abcb6a (ATP binding cassette subfamily B member 6 (LAN blood group) a)
- daw1 (dynein assembly factor with WD repeats 1)
- lrrc23 (leucine rich repeat containing 23)
- pks1 (polyketide synthase 1)
- epcam (epithelial cell adhesion molecule)
- esrrgb (estrogen related receptor gamma b)
- ptenb (phosphatase and tensin homolog B)
- npc1 (Niemann-Pick disease, type C1)
- ttc39c (tetratricopeptide repeat domain 39C)
- atg4b (autophagy related 4B, cysteine peptidase)
- npc2.1 (NPC intracellular cholesterol transporter 2, tandem duplicate 1)
- wwc1 (WW and C2 domain containing 1)
- slc26a2 (solute carrier family 26 member 2)
- cldnj (claudin j)
- otogl (otogelin-like)
- otop1 (otopetrin 1)
- cep290 (centrosomal protein 290)
- odad4 (outer dynein arm docking complex subunit 4)
- ptena (phosphatase and tensin homolog A)
- kcng4b (potassium voltage-gated channel modifier subfamily G member 4b)
- ttc36 (tetratricopeptide repeat domain 36)

Identifier: GO:0048840
Parent terms: is a animal gross anatomical part developmental process; part of inner ear development
Child terms with annotated genes: otolith morphogenesis (28); otolith tethering (3); otolith mineralization (8)
